Disease: inclusion body myopathy with early-onset Paget disease of bone with or without frontotemporal dementia 1
Species: Rattus norvegicus
Database: Alliance of Genome Resources disease annotations
Description: An inclusion body myopathy with Paget disease of bone and frontotemporal dementia that has material basis in heterozygous mutation in VCP on chromosome 9p13.3.
Identifier: DOID:0111385
Synonyms: IBMPFD1; inclusion body myopathy with early-onset Paget disease with or without frontotemporal dementia 1; INCLUSION BODY MYOPATHY WITH PAGET DISEASE OF BONE AND FRONTOTEMPORAL DEMENTIA TYPE 1; MSP1; multisystem proteinopathy 1
Parent terms: is a autosomal dominant disease; is a inclusion body myopathy with Paget disease of bone and frontotemporal dementia
Evidence codes: IEA electronic annotation

Associated genes (1):
- Vcp (valosin-containing protein): implicated via orthology, IEA based on TER94 (Dme), VCP (Hsa)
